mitochondrial ribosome assembly
Homo sapiens, Harmonizome dataset GO Biological Process Annotations 2025

The aggregation, arrangement and bonding together of the mitochondrial ribosome and of its subunits. (Gene Ontology, GO_0061668)

Link: http://amigo.geneontology.org/amigo/term/GO:0061668
Set type: biological process
Association: gene-biological process associations from curated gene annotations
Measurement: association by literature curation

Genes (17):
DDX28, DHX30, FASTKD2, MCAT, METTL17, MIURF, MPV17L, MPV17L2, MRM2, MRPS2, MTERF3, MTERF4, MTG1, MTG2, NGRN, NOA1, RCC1L
